GO term: forebrain radial glial cell differentiation
Species: Xenopus laevis
Database: Gene Ontology annotations
Description: The process in which neuroepithelial cells of the neural tube give rise to radial glial cells, specialized bipotential progenitors cells of the forebrain. Differentiation includes the processes involved in commitment of a cell to a specific fate.
Identifier: GO:0021861
Synonyms: radial glial cell differentiation in forebrain
Parent terms: is a radial glial cell differentiation; part of forebrain generation of neurons
Aspect: biological process
Evidence codes: ISS sequence or structural similarity

Genes annotated directly (1):
- mettl14.L (methyltransferase 14, N6-adenosine-methyltransferase non-catalytic subunit L homeolog): acts upstream of or within, ISS
